# HTLV-I Infections

Organism: Homo sapiens
Source: DisGeNET, all sources
Class: Disease or Syndrome

Score 0.1 to 0.3 (2):
- THBS1 (thrombospondin 1)
- ATF7IP (activating transcription factor 7 interacting protein)

Score below 0.1, mostly text-mined (132):
IL2, HBZ, IL10, CNTN2, FOXP3, IL6, MBL2, PIK3CA, PIK3CB, PIK3CD, PIK3CG, FAS, SERPINH1, CDKN2A, CCR4, HLA-G, IFNA1, IFNA13, IL15, IRF4, PTHLH, CCL2, SLC2A1, TRBV20OR9-2, TNF,
TNFSF4, XPO1, NCKIPSD, AHI1, NDRG2, ERVK-32, PARP1, AKT1, AQP4, BAD, CAPN2, CCNB1, CD3G, CD28, TNFRSF8, CD34, CD38, CD40LG, CD69, CD70, CDKN1B, CCR6, COL11A2, CTAG1B, CTNNB1,
DPP4, EGR1, XRCC6, GATA3, CXCR3, HLA-C, HLA-DMB, ICAM1, IFI16, IFNB1, IFNG, IL1B, IL4, IL5, IL6ST, CXCR1, CXCR2, IL18, ING1, INS, ITGB1, KIR3DS1, RPSA, LGALS1, LRP1,
CXCL9, MMP2, MMP9, GNE, TNFRSF11B, POLA1, ABCB1, PLEK, PTPN6, PTPRA, RAG1, RAG2, CLEC11A, SCN1A, CCL17, TAT, TP53, TNFRSF4, TXN, VIM, XBP1, CDR3, NR0B2, TNFRSF18, NRP1,
TAX1BP1, MAGI1, NOG, MVP, BCL2L11, LRPPRC, CIB1, MASP2, AKAP13, NLRP1, TBC1D9, CADM1, LAT, ERVW-1, PBK, NSFL1C, POLE4, POLD4, ERVK-6, PDLIM2, NLRP3, CNKSR3, CENPV, CTAG1A, IFNL3,
MIR28, MIR34A, H3P37, MIR885, ERVK-20, ERVK-18, H3P5

UMLS: C0020097
